Organism: Homo sapiens
Source: Harmonizome dataset HMDB Metabolites of Enzymes
Set type: metabolite
Association: protein-metabolite associations by manual literature curation
Measurement: association by literature curation

Genes (34):
MGLL, MOGAT2, CD36, LIPC, MOGAT3, APOC3, DGAT2, P4HB, MTTP, LIPE, PNLIPRP1, LIPA, APOA5, CPT1B, APOB, CES1, PNLIP, APOA4, CPT1A, LIPG, PNPLA3, APOA1, APOE, CPT2, PLB1,
CEL, LIPF, PNPLA4, MOGAT1, DGAT1, PNLIPRP2, SLC27A1, LPL, CETP

Set: TG(24:1(15Z)/24:1(15Z)/22:4(7Z,10Z,13Z,16Z))
Link: http://www.hmdb.ca/metabolites/HMDB52148
